# midface hypoplasia, hearing impairment, elliptocytosis, and nephrocalcinosis

Organism: Mus musculus
Source: Alliance of Genome Resources disease annotations
Evidence codes: IEA electronic annotation

A syndrome characterized by midface hypoplasia, hearing impairment, elliptocytosis, and nephrocalcinosis that has material basis in hemizygous mutation in the AMMECR1 gene on chromosome Xq23.

Associated genes (1):
- Ammecr1 (AMMECR nuclear protein 1): implicated via orthology, IEA based on AMMECR1 (Hsa)

Identifier: DOID:0111859
Synonyms: AMMECR1-RELATED CONDITION; MFHIEN
Parent terms: is a X-linked recessive disease; is a nephrocalcinosis; is a syndrome; is a hereditary elliptocytosis; is a Hearing Loss; is a Craniofacial Abnormalities
